Organism: Saccharomyces cerevisiae S288C
Source: Gene Ontology annotations
Aspect: molecular function
Evidence codes: IBA biological aspect of ancestor; IGI genetic interaction; IMP mutant phenotype

Genes annotated directly (7):
- SKG6 (Skg6p): enables, IBA
- MID2 (Mid2p): enables, IMP PMID:10330137; IBA
- SLG1 (Slg1p): enables, IGI with WSC2, WSC3 PMID:10430578; IBA
- WSC2 (Wsc2p): enables, IMP PMID:10430578; IBA
- AXL2 (Axl2p): enables, IBA
- WSC4 (Wsc4p): enables, IBA
- WSC3 (Wsc3p): enables, IMP PMID:10430578; IBA

Further genes annotated to more specific terms (7):
- MSB2 (Msb2p)
- STE2 (alpha-factor pheromone receptor STE2)
- HKR1 (Hkr1p)
- GPR1 (Gpr1p)
- SHO1 (osmosensor SHO1)
- SLN1 (histidine kinase)
- STE3 (Ste3p)

GO term: transmembrane signaling receptor activity
Combining with an extracellular or intracellular signal and transmitting the signal from one side of the membrane to the other to initiate a change in cell activity or state as part of signal transduction.
Identifier: GO:0004888
Synonyms: transmembrane signalling receptor activity
Parent terms: is a signaling receptor activity
Child terms with annotated genes: G protein-coupled receptor activity (3); osmosensor activity (4)
